rno-miR-3551-3p
Rattus norvegicus, miRDB v6.0

Method: targets predicted by MirTarget, scored from 50 to 100; a score above 80 is most likely real

Predicted targets, score 80 to 90 (69):
Tmem11, Son, Mapk14, Panx1, Gpr157, C9h2orf69, Zfp26, Corin, Plekha1, Rfx7, Nck2, Larp4b, Vwc2, Rergl, Plcxd3, Ptprn2, Frs2, Parp14, Ube4b, Fbxo33, Npy5r, Fezf1, Nedd4l, Rnf152, Ran,
Dram1, Tnmd, Rad51, Pik3c2a, Daxx, Klhl4, Hmgn5, Polr1b, Pitpnb, Dnaaf6, Rfc5, Brinp3, Lamp3, Cdk5, Mmaa, Nexmif, Dlgap1, Pabir1, Slc7a11, Nudcd2, Tfb2m, Hmgn5b, Zfp652, Ptafr, Adam4l1,
Thrsp, Rnf114, Baz1b, Ociad2, Pkd2l2, Zdhhc2, Dnajc12, Pik3c2g, Ncam2, Dot1l, Ermp1, Ing2, Ints2, Naa50, Dennd6a, Ptprz1, Sema4c, Adam4, Zbtb4

Predicted targets, score 90 to 100 (25):
Smarcad1, Neurod4, Ythdf2, Kcnq1, Phf20l1, Hook1, Cxhxorf38, Laptm4b, Slc38a2, Smim15, Sh3bgrl, Ipmk, Ptprc, Sfxn1, Btbd3, Kcnv2, Cbll1, Hoxd13, Exoc2, Epn3, Nfat5, Mon2, Crppa, Zfp329, Nucks1

Transcript models since retired from RefSeq, score 80 or more (1):
- NM_001100641
